# regulation of cell growth (GO:0001558)

Organism: Danio rerio
Source: FishEnrichr library GO Biological Process 2018
Set type: genes annotated to a Gene Ontology biological process

Genes (15):
wfdc1, dnph1, osgin2, rptor, sh3bp4a, ewsr1a, lamtor2, wnt11, bap1, mul2, slc44a4, cdkn1ba, osgn1, supv3l1, cdkn1bb
